# dicarboxylic aminoaciduria

Organism: Xenopus laevis
Source: Alliance of Genome Resources disease annotations
Evidence codes: IEA electronic annotation

An amino acid metabolic disorder that is characterized by an excess urinary excretion of aspartate and glutamate acidic amino acids.

Associated genes (2):
- slc1a1.L (solute carrier family 1 (neuronal/epithelial high affinity glutamate transporter, system Xag), member 1 L homeolog): implicated via orthology, IEA based on SLC1A1 (Hsa)
- slc1a1.S (solute carrier family 1 (neuronal/epithelial high affinity glutamate transporter, system Xag), member 1 S homeolog): implicated via orthology, IEA based on SLC1A1 (Hsa)

Identifier: DOID:0060650
Synonyms: DCBXA; Dicarboxylic amino aciduria; Dicarboxylicamino Aciduria; dicarboxylicaminoaciduria; Glutamate and aspartate transport defect; glutamate-aspartate transport defect
Parent terms: is a autosomal recessive disease; is a intellectual disability; is a Renal Aminoacidurias; is a amino acid metabolic disorder
